Absent epiphyses of the phalanges of the hand
Homo sapiens, Human Phenotype Ontology gene annotations

Absence of one or more epiphyses of the phalanges of the fingers.

Identifier: HP:0010228
Synonyms: Absent end part of fingers; Absent epiphyses of the fingers
Parent terms: is a Abnormal epiphysis morphology of the phalanges of the hand; is a Absent epiphyses

Genes with this phenotype in their diseases (1):
- TRPV4 (transient receptor potential cation channel subfamily V member 4): Spondylometaphyseal dysplasia, Kozlowski type (ORPHA:93314, occasional)
